Cell type: Dendritic cell, Blood vessel
Species: Mus musculus
Database: CellMarker 2.0
Cell Ontology: CL:0000451
Papers: Single-cell RNA sequencing reveals cell type- and artery type-specific vascular remodelling in male spontaneously hypertensive rats. Cardiovascular research 2020 (PMID 32589721) | Single-cell RNA sequencing reveals B cell-T cell interactions in vascular adventitia of hyperhomocysteinemia-accelerated atherosclerosis. Protein & cell 2022 (PMID 35175542)
Tissue: Blood vessel
Condition: normal

Marker genes (3):
- Cd209a (CD209a antigen): experiment (PMID 35175542)
- Flt3 (FMS-like tyrosine kinase 3): experiment (PMID 35175542)
- Itgam (integrin alpha M): reported as Cd11b; experiment (PMID 32589721)
